# glutamate metabolic process

Organism: Caenorhabditis elegans
Source: Gene Ontology annotations
Aspect: biological process
Evidence codes: ISS sequence or structural similarity

The chemical reactions and pathways involving glutamate, the anion of 2-aminopentanedioic acid.

Genes annotated directly (1):
- got-1.2 (Aspartate aminotransferase, cytoplasmic): involved in, ISS

Further genes annotated to more specific terms (3):
- gdh-1 (Glutamate dehydrogenase)
- gta-1 (putative 4-aminobutyrate aminotransferase, mitochondrial)
- W07E11.1 (glutamate synthase (NADH))

Identifier: GO:0006536
Synonyms: glutamate metabolism; glutamic acid metabolic process; glutamic acid metabolism
Parent terms: is a amino acid metabolic process; is a dicarboxylic acid metabolic process
Child terms with annotated genes: L-glutamate catabolic process (1); GABA shunt (1); ammonia assimilation cycle (1); L-glutamate biosynthetic process (2)
